# absent sperm head

Organism: Mus musculus (genes given as human orthologs)
Source: Harmonizome dataset MPO Gene-Phenotype Associations
Set type: phenotype
Association: gene-phenotype associations from phenotyping studies of knockout mice
Measurement: association by various assays depending on phenotype

absence of the head segment of the sperm cell (Mammalian Phenotype Ontology, MP_0009234)

Genes (7):
ADGRG2, CD59, GNRHR, NEURL1, NPC1, SPAG6, TTLL1

Link: http://www.informatics.jax.org/searches/Phat.cgi?id=MP:0009234
